# HP_ADRENOCORTICAL_ADENOMA

Organism: Homo sapiens
Source: MSigDB 2026.2.Hs, Human Phenotype Ontology

Adrenocortical adenoma. Adrenocortical adenomas are benign tumors of the adrenal cortex. [https://orcid.org/0000-0002-0736-9199, PMID:17287480]

Members (12):
APC, CACNA1S, CDKN1B, CLCN2, CYP11B1, CYP11B2, KCNE3, MEN1, SCN4A, SDHA, SDHB, SDHC

Exact source: HP:0008256
